# PMC2975945 F4

Organism: Homo sapiens
Source: Enrichr library PFOCR Pathways 2023
Set type: genes read from a pathway figure of a published paper
Resource: https://pfocr.wikipathways.org/

Genes (9):
- LCK (LCK proto-oncogene, Src family tyrosine kinase)
- NFIB (nuclear factor I B)
- LTBR (lymphotoxin beta receptor)
- RELB (RELB proto-oncogene, NF-kB subunit)
- LTA (lymphotoxin alpha)
- TAB1 (TGF-beta activated kinase 1 (MAP3K7) binding protein 1)
- CD40 (CD40 molecule)
- REL (REL proto-oncogene, NF-kB subunit)
- TIRAP (TIR domain containing adaptor protein)

Study: PMC2975945
